# response to glucose

Organism: Xenopus laevis
Source: Gene Ontology annotations
Aspect: biological process
Evidence codes: IEA electronic annotation

Any process that results in a change in state or activity of a cell or an organism (in terms of movement, secretion, enzyme production, gene expression, etc.) as a result of a glucose stimulus.

Genes annotated directly (2):
- gip.L (gastric inhibitory polypeptide L homeolog): acts upstream of or within, IEA
- gip.S (gastric inhibitory polypeptide S homeolog): acts upstream of or within, IEA

Further genes annotated to more specific terms (1):
usf1.S

Identifier: GO:0009749
Synonyms: response to glucose stimulus
Parent terms: is a response to hexose
Child terms with annotated genes: cellular response to glucose stimulus (1)
